GO0060052 neurofilament cytoskeleton organization
Homo sapiens, miEAA, miRWalk GO mature

microRNAs (17):
hsa-let-7a-5p hsa-miR-101-3p hsa-miR-106b-5p hsa-miR-124-3p hsa-miR-128-3p hsa-miR-142-3p hsa-miR-155-5p hsa-miR-197-3p hsa-miR-21-5p hsa-miR-26b-5p hsa-miR-335-5p hsa-miR-377-3p hsa-miR-378a-3p hsa-miR-484 hsa-miR-877-3p hsa-miR-93-5p hsa-miR-98-5p
